iModulon: psp iModulon
Species: Salmonella enterica Typhimurium LT2
Database: iModulonDB, dataset core
Regulator: pspF
Category: Uncharacterized
Overlap with the known regulon: precision 71%, recall 100%
Method: independent component analysis of an RNA expression compendium
Expression variance explained: 0.41%

Member genes:
- pspD (STM1687): phage shock protein [Function unknown]
- pspC (STM1688): phage shock protein [Transcription]
- pspB (STM1689): phage shock protein [Function unknown]
- pspA (STM1690): phage shock protein [Transcription]
- yjbO (STM4244): putative inner membrane protein [Function unknown]
